TG(20:4(5Z,8Z,11Z,14Z)/20:3(5Z,8Z,11Z)/22:5(4Z,7Z,10Z,13Z,16Z))
Homo sapiens, Harmonizome dataset HMDB Metabolites of Enzymes

Link: http://www.hmdb.ca/metabolites/HMDB54147
Set type: metabolite
Association: protein-metabolite associations by manual literature curation
Measurement: association by literature curation

Genes (34):
- APOA1 (apolipoprotein A1)
- APOA4 (apolipoprotein A4)
- APOA5 (apolipoprotein A5)
- APOB (apolipoprotein B)
- APOC3 (apolipoprotein C3)
- APOE (apolipoprotein E)
- CD36 (CD36 molecule (CD36 blood group))
- CEL (carboxyl ester lipase)
- CES1 (carboxylesterase 1)
- CETP (cholesteryl ester transfer protein)
- CPT1A (carnitine palmitoyltransferase 1A)
- CPT1B (carnitine palmitoyltransferase 1B)
- CPT2 (carnitine palmitoyltransferase 2)
- DGAT1 (diacylglycerol O-acyltransferase 1)
- DGAT2 (diacylglycerol O-acyltransferase 2)
- LIPA (lipase A, lysosomal acid type)
- LIPC (lipase C, hepatic type)
- LIPE (lipase E, hormone sensitive type)
- LIPF (lipase F, gastric type)
- LIPG (lipase G, endothelial type)
- LPL (lipoprotein lipase)
- MGLL (monoglyceride lipase)
- MOGAT1 (monoacylglycerol O-acyltransferase 1)
- MOGAT2 (monoacylglycerol O-acyltransferase 2)
- MOGAT3 (monoacylglycerol O-acyltransferase 3)
- MTTP (microsomal triglyceride transfer protein)
- P4HB (prolyl 4-hydroxylase subunit beta)
- PLB1 (phospholipase B1)
- PNLIP (pancreatic lipase)
- PNLIPRP1 (pancreatic lipase related protein 1)
- PNLIPRP2 (pancreatic lipase related protein 2 (gene/pseudogene))
- PNPLA3 (patatin like domain 3, 1-acylglycerol-3-phosphate O-acyltransferase)
- PNPLA4 (patatin like domain 4, phospholipase and triacylglycerol lipase)
- SLC27A1 (solute carrier family 27 member 1)
